# H3K4me1 Pancreatic Islets

Organism: Homo sapiens
Source: Enrichr library Epigenomics Roadmap HM ChIP-seq
Set type: genes marked by a histone modification in a cell type, from ChIP-seq
Resource: http://www.roadmapepigenomics.org/

Genes (1537):
AAAS AADAT AASDH ABCB7 ABCE1 ABCG1 ABHD3 ABL1 ABL2 ACAA1 ACAA2 ACACA ACAD9 ACO2 ACOT1 ACOT11 ACOT2 ACOT8 ACOX3 ACP2 ACSS2 ACTA2 ACTR1B ACTR6 ACVR1B
ACVR1C ADAMTS6 ADAMTSL1 ADAP2 ADAT2 ADH5 ADHFE1 ADI1 ADIPOR2 ADPGK ADRA1B AFG3L1P AFM AHCTF1 AHSA1 AIMP1 AJUBA AK3 AKAP10 AKAP7 AKAP8L AKR1A1 AKR1B1 AKT2 ALDH3A2
ALDH5A1 ALDH6A1 ALDH9A1 ALG11 ALG13 ALG5 ALG8 ALKBH1 ALKBH3 ALKBH4 ALKBH8 ALOX5 AMBRA1 ANAPC10 ANAPC16 ANAPC2 ANKFY1 ANKRD34A ANKRD37 ANKRD49 ANXA13 ANXA7 AP1G2 AP4B1 APBA1
APBB2 APBB3 APEH APLF APOH APPL1 ARAF ARB2A ARFIP1 ARHGAP18 ARHGAP32 ARID3C ARL16 ARMC2 ARSB ASAH1 ASH2L ASNS ASXL2 ATAD2 ATAD5 ATF6B ATG13 ATG16L1 ATG2B
ATG4A ATG7 ATP2C1 ATP7B ATP9B ATR ATRX AURKB AVPI1 B4GALT5 B9D2 BACH1 BAZ2A BBS7 BCAS3 BCKDHA BCO2 BEND6 BFSP1 BICD1 BIRC2 BLOC1S1 BMI1 BOLA3 BORA
BPGM BRD1 BRD4 BRF2 BRIP1 BRIX1 BRMS1 BRPF1 BSCL2 BSN BTBD7 BTBD9 BTF3L4 BTRC BUD13 BYSL BZW1 C1GALT1 C2CD4B C2CD4D C5 C8B CA5B CAB39L CAGE1
CALCOCO1 CAMKMT CAPN9 CAPSL CASP8 CASP8AP2 CBY3 CC2D1B CC2D2A CCDC107 CCDC121 CCDC134 CCDC138 CCDC141 CCDC146 CCDC15 CCDC159 CCDC28A CCDC43 CCDC51 CCDC66 CCDC82 CCNA2 CCT4 CCT6A
CCT6B CD68 CD82 CDC123 CDC20B CDC23 CDC26 CDCA4 CDCA5 CDH18 CDHR3 CDK2 CDK20 CDKN2A CDKN2AIP CDKN2B CDS1 CDV3 CECR2 CENPB CENPF CENPO CENPP CENPW CEP41
CEP70 CEP78 CEP85L CETN2 CHAF1A CHAMP1 CHCHD2 CHCHD2P9 CHCHD4 CHCHD5 CHEK1 CHERP CHGA CHMP1B CHMP3 CHMP4C CHRNA1 CHRNB2 CHST14 CHTF8 CHURC1-FNTB CIAPIN1 CIB1 CKAP2 CKAP5
CKLF CLCA1 CLDN18 CLIP1 CLP1 CLPTM1L CNOT10 CNPY2 CNTF COG1 COL19A1 COL28A1 COMMD1 COMMD3 COMMD3-BMI1 COMMD4 COPA COQ4 COQ7 COQ9 COTL1 COX17 COX5B CPE CPNE4
CPSF1 CPSF3 CPSF7 CR2 CREB3 CRIPT CRLS1 CRYM CSAD CSE1L CSRP1 CTAGE1 CTAGE15 CTAGE4 CTAGE6 CTAGE8 CTAGE9 CTDNEP1 CTNNAL1 CTNNBL1 CTU2 CUL3 CUTC CWC25 CXADR
CXCL1 CXCL2 CXCL3 CXCR6 CYB5B CYP39A1 CYP3A43 CYP3A5 CYP4F3 CYTH3 DAB1 DBF4 DBNL DBT DCBLD1 DCLRE1B DCLRE1C DCTD DCTN2 DCTN6 DDB1 DDIT3 DDX18 DDX21 DDX23
DDX28 DDX59 DDX60 DEDD2 DENND2C DEPDC1 DEPDC5 DERA DERL2 DERPC DHFR DHFR2 DHRS11 DHRS13 DHRS2 DHRS4 DHRS4L1 DHRS4L2 DHRS7B DHX30 DHX35 DHX57 DIAPH1 DIAPH3 DISC1
DIXDC1 DKK4 DLAT DLG2 DLG4 DMAP1 DMWD DNA2 DNAAF19 DNAH12 DNAH5 DNAH6 DNAJA2 DNAJB14 DNAJB2 DNAJB4 DNAJC16 DNAJC17 DNAJC18 DNAJC27 DNAL1 DNTTIP1 DPH2 DPH3 DPH3P1
DPY30 DPYD DPYSL3 DRAM2 DRC12 DRC4 DRC9 DRG1 DROSHA DSEL DST DSTYK DTNA DTWD2 DTX3 DUSP22 DYNC1LI1 E2F5 E2F7 EAF1 EBNA1BP2 ECH1 ECI2 EDEM2 EEF1E1
EEF2 EFCAB6 EFCAB7 EFTUD2 EGLN1 EGLN3 EHD4 EHMT1 EID2 EIF2AK2 EIF2B1 EIF2B4 EIF2B5 EIF3H EIF3I EIF3K EIF3L EIF4E EIF4EBP2 EML1 ENPP4 ENPP5 ENTPD7 EPB41L2 EPB41L4B
EPHA3 EPHA5 EPHA7 EPHX2 EPSTI1 ERAL1 ERBB2 ERC1 ERCC8 ERMAP ERMN ETV3 EXD2 EXOC4 EXOSC5 EXOSC8 EXT2 EYA1 F11 FAM135B FAM24A FAM24B FAM47E FAM47E-STBD1 FAM81A
FANCD2 FANCF FAS FASTKD2 FBXL20 FBXO22 FBXO28 FBXO38 FBXO48 FBXW9 FCHO2 FDXACB1 FER FGF1 FGL1 FGL2 FH FHIT FIG4 FIGNL1 FITM2 FKBP5 FLRT2 FLYWCH1 FMO4
FNTB FOXJ2 FOXM1 FPGT FPGT-TNNI3K FRS3 FSBP FTL FTSJ3 FUBP3 FUCA2 FUZ FZD3 G0S2 G2E3 GAK GALNT11 GALT GANAB GAPT GAS5 GATC GBE1 GBF1 GBP1
GBP2 GBP3 GCC1 GCC2 GCLC GDAP2 GDE1 GEMIN8 GGA3 GGH GJC3 GLOD4 GMFB GMNC GMPR2 GMPS GNAT3 GNL3 GNPDA1 GNPTAB GNPTG GNS GOLGA1 GOLGA5 GOLT1B
GON4L GOPC GORASP1 GPAM GPN1 GPN3 GPR107 GPR183 GPR19 GPR52 GPX1 GRHPR GSS GTF2E1 GTF2F1 GTF2F2 GTF2H1 GTF2H3 GTF3C2 GXYLT2 GZF1 HARBI1 HARS2 HAVCR1 HAX1
HDAC1 HDDC3 HDLBP HEATR5A HEATR6 HELLS HELQ HEMK2 HES7 HEY2 HGD HGS HIGD2A HIGD2B HINFP HINT2 HIVEP1 HLCS HMBS HMGXB3 HMMR HNMT HPD HPS5 HPSE
HSP90AA1 HSP90AA4P HSPB3 HSPBAP1 HTR1A HUS1 IARS2 IBTK ID3 IDH3A IDH3B IFIT1 IFIT1B IFIT2 IFRD1 IFT20 IFT27 IFT43 IFT56 IFT70A IFT70B IGHMBP2 IGIP IK IL17RC
IL2 IL5RA ILF2 IMPACT ING3 ING4 INO80 INO80B INPP5F INTS4 INTU IRAK1BP1 IRF6 IRF9 ISCA2 ISG20L2 ITFG2 ITGB1BP1 ITGB3BP ITPRIP JKAMP JMJD7 JMJD7-PLA2G4B JRK JRKL
KBTBD4 KCNRG KCNT2 KCTD10 KDM1B KDM5C KDM6B KIAA0513 KIF20B KIF21A KIF22 KIRREL3 KLC4 KLF5 KLHDC3 KLHL5 KMO KRT222 KRT8 LAMB3 LAMC2 LANCL1 LAPTM4A LARP1 LARP7
LARS2 LCLAT1 LEMD1 LEPR LETMD1 LIMA1 LIPC LLPH LONRF2 LRGUK LRIG2 LRP10 LRRC19 LRRC23 LRRC28 LRRC39 LRRC40 LRRC46 LRRC49 LRRC52 LRRCC1 LRRIQ3 LRSAM1 LRWD1 LSAMP
LSM11 LSM3 LSM4 LTV1 LXN LYAR LYPLA2 LYSMD1 LYSMD2 LZTR1 M6PR MAB21L3 MAEA MAGEH1 MAK MAK16 MALT1 MAN2C1 MANBA MANEA MANSC4 MAP2K5 MAP2K6 MAP9 MAPKAP1
MAPKAPK5 MAST1 MAST2 MAT1A MAT2B MAU2 MBTD1 MCM3AP MCM8 MCTP1 MCU MDH1B ME2 MEA1 MECR MED19 MED20 MED23 MED6 MEST MET METAP1 METTL14 METTL17 METTL18
METTL2A METTL2B METTL6 METTL8 MFAP3 MFF MIA2 MICU1 MIR1-2 MIR128-1 MIR155 MIR16-2 MIR18A MIR190A MIR19A MIR19B1 MIR20A MIR301A MIR335 MIR376C MIR449C MIR484 MIR654 MIR759 MIR873
MIR874 MIR92A1 MIRLET7I MITD1 MKKS MLIP MMAB MND1 MOB4 MORC2 MORN2 MPP7 MPV17 MREG MRPL15 MRPL17 MRPL19 MRPL2 MRPL20 MRPL21 MRPL3 MRPL32 MRPL37 MRPL39 MRPL43
MRPL46 MRPL48 MRPL51 MRPL9 MRPS11 MRPS12 MRPS15 MRPS18C MRPS24 MRPS27 MRPS30 MRPS5 MRPS7 MRRF MRTO4 MSH3 MTERF1 MTF2 MTHFD2L MTHFS MTIF2 MTX1 MTX3 MUTYH MVK
MVP MYCBP MYH7B MYOM1 MZT1 NAA11 NAGK NAP1L3 NARF NARS2 NAT8 NBN NCAPD2 NCKAP5L NDE1 NDEL1 NDST4 NDUFA2 NDUFA7 NDUFAF2 NDUFAF4 NDUFB6 NDUFS3 NECAP1 NEDD8
NEK1 NEK3 NEK9 NFKBIB NGDN NGLY1 NIF3L1 NIP7 NIPAL1 NIPAL2 NLRP14 NME1 NME1-NME2 NME2 NME2P1 NME5 NME6 NOC3L NOL6 NOL8 NOLC1 NOP16 NOP2 NPC2 NR1H3
NR2F1 NRAS NRBP1 NSDHL NSFL1C NSL1 NSMAF NSMCE2 NTHL1 NUB1 NUBP1 NUDCD2 NUDT15 NUDT5 NUFIP1 NUP107 NUP133 NUP155 NUP160 NUP54 OAS1 OAZ3 OFD1 OPA1 OPHN1
ORC1 ORMDL3 OS9 OSBPL10 OSGEPL1 OSR2 OSTM1 OXNAD1 P2RY14 P4HTM PA2G4 PACRG PACRGL PACS1 PAK1IP1 PANX1 PARD6B PARP14 PARP16 PARP4 PARP6 PARP9 PARS2 PATL1 PCBD1
PCCA PCDH10 PCDH9 PCDHB1 PCGF1 PCSK7 PCTP PDCD11 PDCD2 PDE1A PDE7B PDK1 PDLIM3 PDP1 PDSS1 PECR PELI3 PES1 PET117 PEX11B PEX13 PEX19 PEX26 PEX3 PFKM
PGAP2 PGAP3 PGM2 PGS1 PHACTR2 PHC1 PHF20L1 PHF5A PHTF2 PICK1 PIF1 PIGB PIGF PIGH PIGY PIH1D2 PIK3C2B PIN4 PINX1 PJA1 PKHD1 PLA1A PLA2G4B PLCD4 PLCE1
PLCXD2 PLD1 PLEKHM3 PLS1 PMAIP1 PMEL PML PMM2 PMVK PNKD PNO1 PNPT1 POGLUT1 POLA1 POLA2 POLD2 POLD3 POLDIP2 POLH POLR1A POLR1C POLR1E POLR2G POLR3GL POMP
POP1 POP4 POPDC1 POPDC3 POR PPARGC1A PPFIBP1 PPHLN1 PPIB PPIL1 PPIL3 PPIL6 PPM1G PPM1J PPP1R42 PPP6C PPRC1 PPT1 PRCP PRDM15 PRDX6 PREP PREPL PRICKLE2 PRICKLE4
PRKACA PRKAR2A PRKRIP1 PRMT5 PRMT7 PRP4K PRPF38A PRPF38B PRPF4 PRPF6 PRRG2 PRRG4 PSCA PSEN1 PSMA2 PSMC1 PSMC5 PSMD10 PSMD13 PSMD3 PSMD5 PSMD9 PTCD2 PTCD3 PTPN2
PTRH2 PTRHD1 PUS10 PUS3 PWP1 PXMP4 PYGO2 QRSL1 QSOX1 RAB28 RAB35 RAB36 RAB4A RABGGTA RABL3 RAD1 RAD18 RALB RALGPS2 RANGAP1 RAPGEF2 RASA1 RASSF5 RBBP5 RBL2
RBM15B RBM18 RBM19 RBM22 RBM33 RBM34 RBM43 RBM7 RBMS2 RBMS3 RBMX2 RBPMS RCE1 RCL1 RECQL RELL1 REXO1 RFC4 RFC5 RFESD RFT1 RGS2 RGS7 RHOT1 RINT1
RIOK1 RIPK2 RMRP RNASEH1 RNASEK RNF103-CHMP3 RNF11 RNF13 RNF145 RNF166 RNF169 RNF185 RNF2 RNF214 RNF24 RNF25 RNF40 RNF41 RNFT1 RNPEP RP9 RPF2 RPH3AL RPIA RPL12
RPL15 RPL22 RPL24 RPL4 RPLP1 RPP30 RPS14 RPS26 RPS26P11 RPS27A RPS28 RPS6 RPS6KA5 RPS6KB1 RRP15 RSAD2 RSL1D1 RSPH3 RSPH4A RSRC1 RSRC2 RTF1 RTN4IP1 RTTN RUNX2
RUVBL1 RWDD4 RXFP3 SAAL1 SACK1B SACS SAMD12 SAMD8 SAMM50 SAP130 SARS2 SAT1 SAXO6 SBF2 SCAF1 SCAI SCAMP3 SCAP SCLT1 SCNM1 SCRN2 SDHAF2 SEC14L1 SEC22A SEMA3A
SENP1 SENP3 SEPHS2 SERPINA10 SERPINB8 SERPINE2 SETDB2 SFSWAP SGCZ SGK2 SGPP1 SGTA SH2D4A SH3BGR SH3D19 SHC3 SHMT2 SHQ1 SIDT2 SIRT2 SKA1 SKA2 SKA3 SLC10A5 SLC14A1
SLC16A10 SLC17A1 SLC18A1 SLC20A1 SLC22A5 SLC25A17 SLC25A21 SLC25A27 SLC25A33 SLC25A40 SLC27A2 SLC2A2 SLC30A6 SLC35A4 SLC35B3 SLC35B4 SLC35E1 SLC35G1 SLC35H1 SLC38A6 SLC39A13 SLC41A1 SLC44A3 SLC46A3 SLC4A1AP
SLC4A4 SLC67A2 SLC7A6OS SLC9A9 SLC9B1 SLIRP SLITRK3 SLMAP SMC2 SMPD1 SMPD2 SMYD2 SMYD5 SNAPC4 SNIP1 SNORD32A SNPH SNRNP27 SNRNP40 SNRPB SNRPE SNRPF SNX15 SNX17 SNX32
SNX9 SOD2 SOS1 SP110 SP2 SPARCL1 SPAST SPATA24 SPATS1 SPEF2 SPHK2 SPICE1 SPPL2A SPRYD7 SPTLC3 SPTY2D1 SRCAP SRFBP1 SRP72 SRPK2 SRSF11 SSB SSBP1 SSNA1 SSRP1
SSTR3 ST7 STARD13 STARD9 STAT2 STAT3 STEAP2 STIL STIP1 STK11IP STK17B STK33 STK36 STRADA STRN STX17 STX8 SUDS3 SULT1E1 SUPT16H SUPT3H SUPT4H1 SUPT7L SUPV3L1 SUV39H2
SYDE2 SYF2 SYNJ1 SYNPO2 SYPL1 TADA2A TAF12 TAF1D TAF2 TAF5L TAF9 TAMM41 TAS2R19 TAS2R20 TAS2R30 TAS2R31 TAS2R33 TAS2R36 TAS2R43 TAS2R45 TAS2R46 TAS2R50 TATDN1 TATDN3 TBC1D19
TBC1D22A TBC1D2B TCEANC TCN2 TDRKH TEC TECPR1 TEX10 TEX261 TFAM TFF3 TFIP11 TGFB2 THAP1 THBS3 THSD7A TIMM10 TIMM8B TIMMDC1 TJAP1 TLN1 TLR1 TLR6 TM2D1 TM9SF1
TMC3 TMED3 TMED9 TMEM106A TMEM107 TMEM126A TMEM126B TMEM128 TMEM138 TMEM140 TMEM141 TMEM14B TMEM14C TMEM14DP TMEM14EP TMEM154 TMEM161B TMEM167B TMEM169 TMEM175 TMEM177 TMEM181 TMEM185B TMEM186 TMEM205
TMEM216 TMEM234 TMEM38B TMEM41A TMEM42 TMEM60 TMEM67 TMEM72 TMEM74 TMEM87A TMEM91 TMEM95 TMOD2 TMPRSS12 TMX2 TNFAIP1 TNFAIP8 TNFSF15 TNNI3K TNRC6B TOB1 TOM1L2 TOMM5 TOPBP1 TOR2A
TPMT TPX2 TRAM1L1 TRAP1 TRAPPC11 TRAPPC12 TRAPPC2 TRIAP1 TRIM11 TRIM2 TRIM23 TRIM38 TRIM68 TRIP4 TRMT5 TRMT6 TRNT1 TRPC4AP TRUB2 TSC2 TSLIG3B TSN TSNAX TSPAN5 TSPAN8
TSR2 TTC21A TTC29 TTC39B TTC39C TTC4 TTK TTPAL TTR TUBD1 TUBE1 TUBG2 TUBGCP4 TXLNB TXN2 TXNL4A TYW3 UBA5 UBAP2 UBE2G2 UBE2K UBE2L6 UBE3B UBL5 UBL7
UBLCP1 UBXN7 UCN3 UEVLD UGT2B10 UGT2B11 UGT2B15 UGT2B17 UGT2B28 UGT2B4 UGT2B7 UNC119B UNC79 UPF2 UPF3A UQCRC2 URB1 URB2 URM1 USP18 USP40 USP41P USP43 USP51 UTP20
UVRAG UXS1 VAMP3 VDR VMA12 VMP1 VPS33A VPS33B VPS45 VRK1 VSTM2A WBP2 WBP2NL WDR12 WDR20 WDR3 WDR7 WDR77 WDR89 WDSUB1 WDTC1 WFDC3 WIPI1 WWP2 XAB2
XDH XPC XPO5 XRN2 YARS2 YBEY YEATS4 YWHAZ YY1AP1 ZBED3 ZBTB37 ZBTB39 ZBTB49 ZBTB8A ZC3H13 ZC3H18 ZC4H2 ZCCHC17 ZCCHC9 ZDHHC15 ZDHHC23 ZFAT ZFP30 ZFP62 ZFP82
ZFPL1 ZFYVE19 ZKSCAN2 ZKSCAN3 ZKSCAN4 ZMYM6 ZMYND11 ZNF136 ZNF2 ZNF202 ZNF212 ZNF219 ZNF23 ZNF235 ZNF248 ZNF25 ZNF251 ZNF260 ZNF266 ZNF267 ZNF268 ZNF317 ZNF324 ZNF324B ZNF333
ZNF334 ZNF35 ZNF382 ZNF384 ZNF397 ZNF410 ZNF418 ZNF420 ZNF431 ZNF444 ZNF445 ZNF45 ZNF484 ZNF561 ZNF562 ZNF579 ZNF598 ZNF606 ZNF641 ZNF691 ZNF709 ZNF76 ZNF780A ZNF780B ZNF784
ZNF804A ZNF830 ZNF836 ZNF839 ZNF841 ZSCAN20 ZSCAN22 ZSCAN29 ZSCAN30 ZSWIM1 ZSWIM3 ZW10
